NDUFA3 (Homo sapiens): relations recorded in MSigDB transcription factor motif sets

NDUFA3 has its expression controlled by ESRRA; HNF4A; RUNX1.